# PMC3888279 F3

Organism: Homo sapiens
Source: Enrichr library PFOCR Pathways 2023
Set type: genes read from a pathway figure of a published paper
Resource: https://pfocr.wikipathways.org/

Genes (11):
CUL2 EGF EGFR IGF1R MDM2 NGF RBX1 RBX1-PS RET SUMO1 TGFA

Study: PMC3888279
